Synaptic term: retrograde trans-synaptic signaling by nitric oxide, modulating synaptic transmission
Species: Homo sapiens
Database: SynGO
GO term: GO:0098925

Annotated genes (1):
- GUCY1A1 (guanylate cyclase 1 soluble subunit alpha 1): PMID 28782641 (intacttissue, patchclamp, knockout)
